Organism: Homo sapiens
Source: ChEA3 tissue library, retina
Content: genes co-expressed with the factor in samples of this tissue

Co-expressed genes (300):
TRIM24 STOX2 ADGRL2 ZBTB10 ZNF84 TRIM71 MAPK8 PPIEL PGAP1 CREB1 CPSF6 CDH12P2 NSD3 NAA16 RFX3 MEIS1 NWD2 SENP7 NKTR KCNMB4 PDE7A CCNT2 ADGRB3 PLXNC1 DMTF1
RP4-635E18.9 DPY19L2 ZFP62 SORCS1 C2CD5 PHIP HECTD2 TNKS NSUN6 NEUROG2 TFDP2 UBR5 ZNF454 FUT9 ZNF117 ZNF704 PTPRO ARHGEF26 LGR4 FZD5 ZNF662 NAALAD2 MTF2 PTPRD SMARCAD1
MARCKS PTF1A EPC2 RP3-403A15.5 RP4-777O23.3 JAKMIP2 MAP3K7 P2RY12 C8orf44 EIF3EP1 CCDC14 RP11-488L18.6 PAX6 CREBZF MAGI1 SESTD1 PCDHB15 NRARP RNF144A TTC14 TIA1 VASH2 ZKSCAN7 SF3B1 DCAF16
TRDMT1 MASP2 SFPQ ANAPC4 ZNF248 KMT5B CNTRL TMEM218 GRIP1 ENKUR NHLRC3 TOP2B ACVR2B SOX2 THSD7A CASD1 RP11-248C1.3 ARHGAP21 MTERF2 SLCO5A1 MYB SCN3A CCDC39 TTC21B KIDINS220
TMTC2 C14orf39 WDR48 SLC4A8 ZNF608 SSBP2 PRDM13 N4BP2 SREK1 CSRNP3 SNAPC3 SPAST MATR3 BHLHE22 C9orf72 TRIM13 CRACD CXXC4 TRIM33 LRRTM3 HNRNPH1 RP11-524C21.1 PBRM1 PAN3 CUX2
REV1 FAM117B ANKRD20A2P NPY5R LRRN3 EPHA5 CCDC88A CAVIN4 NEK3 RBBP4 CHD7 PNISR PTPRQ PLPPR1 TRIM45 NR2C2 PHF20L1 WDR19 CYP2C8 C2orf68 DLL1 HNRNPDL ZNF354C SRSF12 GLYATL1P2
MED23 ZSCAN23 RBM12B ZNF22 KIAA0408 AGAP4 KALRN TTC23L CCNA1 RP11-213G2.5 ZNF300 FUBP1 MARCHF6 KLHL23 ZSCAN9 CAMK4 ADGRA3 ANKRD10 TMTC4 PCDHB3 GRIA2 TAFA2 PCGF3 ZNF140 CCT6A3P
FNBP1L NR2E1 FAM76B PHTF1 SLC10A7 RGS17 TSTD2 PHF14 NBPF12 PROKR1 ZBTB39 ERV3-1 ZNF596 PTMA DTX4 LHX9 UBXN7 SRGAP3 CEP170 TOX SNRPGP10 CNR1 MLLT10 SEPSECS E2F5
PPWD1 OGA ZC2HC1A SEMA6A ZNF214 HNRNPU ZNF197 GTF2IRD2B OSGEPL1 EMSY RP11-562I5.1 DENND11 DACH1 CLK1 DHX36 PRDM10 MAB21L1 GTF2I GPM6A KLHL7 PLEKHA8 CTC-493P15.2 U2SURP FAM184A RP11-295P9.13
TMEM169 AIF1L LRP6 UHRF2 POU3F2 RPSAP41 RNPC3 SKIDA1 SECISBP2 CEP41 RP11-3B12.4 BACH2 TUT4 MSL2 CCDC34 CLVS1 ILDR2 NCAM1 EFCAB7 RNF175 TRMT13 SLC25A27 WDR27 MYO16 ZC3H12C
ZMYM2 GTF2IP1 TEKT2 USP47 RORB NR2C1 DCLK2 LRRTM2 SAMTOR SOX11 CTD-2517O10.5 AKT3 CEP290 ZFP37 SP3 SALL4P7 UBXN2B ZNF518A ATF7IP ZNF189 FAM13B ASCL1 RBM5 CYP2R1 TAS2R5
KLRA1P HP1BP3 PTBP2 EPM2AIP1 SULT1C4 KLF12 CDC7 CNOT6 ADGRA1 GLI3 MOB3B P2RY1 ZKSCAN1 ZNF3 CTD-2195M15.1 KANSL3 FZD3 MED28 ARL5B USPL1 SOX4 RP11-480N24.4 RCOR3 COL2A1 STAG1

Transcription factor: PURG (purine rich element binding protein G)
